X5C3Z9 (part 1 of 4)
Homo sapiens, GTRD 20.06

Method: at least one ChIP-seq meta-cluster of the factor in the promoter, -1000 to +100 bp from the transcription start site

Bound genes (12036):
A1BG-AS1, A2M-AS1, AAAS, AADAT, AAMDC, AAMP, AANAT, AAR2, AARS2, AARSD1, AASDH, AATBC, ABCA1, ABCA15P, ABCA17P, ABCA3, ABCA4, ABCB8, ABCB9, ABCC1, ABCC10, ABCC12, ABCC3, ABCC5, ABCC8,
ABCD3, ABCD4, ABCE1, ABCF1, ABCF2, ABCF3, ABCG1, ABHD10, ABHD12, ABHD14A-ACY1, ABHD14B, ABHD16A, ABHD17A, ABHD17B, ABHD18, ABHD3, ABHD5, ABHD6, ABI2, ABI3BP, ABL1, ABLIM1, ABLIM2, ABLIM3, ABR,
ABRACL, ABRAXAS2, ABTB1, ABTB3, AC001226.1, AC002044.1, AC002470.1, AC002550.2, AC003101.2, AC003685.1, AC004160.1, AC004528.2, AC004542.1, AC004637.1, AC004771.2, AC004771.3, AC004771.4, AC004803.1, AC004825.2, AC004895.1, AC004908.2, AC005089.1, AC005224.1, AC005288.1, AC005332.1,
AC005332.7, AC005342.1, AC005486.1, AC005540.1, AC005544.1, AC005606.2, AC005614.1, AC005722.4, AC005740.4, AC005779.2, AC005785.1, AC005828.5, AC005845.1, AC005920.1, AC005944.1, AC006116.9, AC006238.1, AC006372.2, AC006441.1, AC006483.2, AC006511.4, AC006581.1, AC007100.1, AC007405.2, AC007405.3,
AC007448.3, AC007463.1, AC007493.2, AC007513.1, AC007637.1, AC007663.3, AC007686.3, AC007728.3, AC007849.1, AC007881.3, AC007922.1, AC007991.2, AC008035.1, AC008050.1, AC008060.4, AC008149.1, AC008443.4, AC008572.1, AC008608.2, AC008655.2, AC008667.1, AC008667.3, AC008667.4, AC008686.1, AC008738.1,
AC008750.5, AC008763.1, AC008870.3, AC008875.1, AC008897.2, AC009041.1, AC009061.1, AC009065.1, AC009126.1, AC009133.2, AC009133.3, AC009133.4, AC009163.7, AC009309.1, AC009403.2, AC009630.2, AC009812.1, AC009950.1, AC009961.1, AC009970.1, AC010145.1, AC010207.1, AC010319.3, AC010333.3, AC010336.1,
AC010336.2, AC010422.2, AC010487.3, AC010551.3, AC010654.1, AC010768.2, AC011257.1, AC011374.1, AC011445.2, AC011455.1, AC011466.1, AC011468.5, AC011481.1, AC011498.1, AC011726.3, AC011815.1, AC012150.1, AC012313.7, AC012313.9, AC012485.1, AC012508.2, AC012564.1, AC012574.1, AC012615.1, AC012615.5,
AC013394.1, AC013553.3, AC015712.1, AC015795.1, AC015802.4, AC015813.1, AC015819.2, AC015849.2, AC015909.3, AC015912.1, AC015912.3, AC016027.1, AC016168.1, AC016257.1, AC016405.1, AC016588.1, AC016700.3, AC016738.1, AC016831.1, AC016831.6, AC016957.2, AC017083.1, AC017083.2, AC018653.1, AC018653.3,
AC018752.1, AC018766.1, AC019131.1, AC019254.1, AC020659.2, AC020765.2, AC020891.3, AC020914.1, AC020978.4, AC021594.2, AC021860.1, AC022001.2, AC022098.2, AC022098.4, AC022146.2, AC022447.7, AC022509.4, AC022634.2, AC022778.1, AC022915.3, AC023509.3, AC023790.2, AC024270.3, AC024575.1, AC025262.1,
AC025271.3, AC025283.2, AC025287.2, AC025287.3, AC025766.1, AC025947.1, AC026191.1, AC026202.2, AC026336.2, AC026770.1, AC026950.2, AC027018.1, AC027031.2, AC027237.4, AC027243.1, AC027307.1, AC027348.1, AC027575.2, AC027601.4, AC027644.3, AC027801.4, AC034102.6, AC040914.1, AC044802.2, AC044849.1,
AC051649.1, AC053503.5, AC055811.1, AC062004.1, AC063977.6, AC064801.1, AC064805.1, AC064807.2, AC064836.3, AC067750.1, AC067930.1, AC068025.1, AC068205.1, AC068385.1, AC068389.2, AC068473.5, AC068580.1, AC068724.1, AC068987.2, AC069148.1, AC069213.1, AC069503.3, AC073050.1, AC073263.2, AC073283.2,
AC073517.1, AC073842.2, AC073896.4, AC073957.1, AC074044.1, AC074050.2, AC074138.1, AC078846.1, AC079015.1, AC079171.1, AC079305.1, AC079305.3, AC079352.1, AC079447.1, AC079610.1, AC080013.5, AC083843.2, AC084125.1, AC084125.3, AC084876.1, AC087164.1, AC087239.1, AC087392.5, AC087501.3, AC087623.2,
AC087752.3, AC090229.1, AC090260.1, AC090360.1, AC090409.1, AC090559.2, AC090587.2, AC090617.1, AC090630.1, AC090844.2, AC090912.1, AC090948.2, AC090952.2, AC091045.1, AC091062.1, AC091133.1, AC091212.1, AC091564.6, AC092118.2, AC092316.1, AC092745.1, AC092756.1, AC092803.1, AC092811.1, AC092944.1,
AC093157.2, AC093249.2, AC093334.1, AC093503.1, AC093512.1, AC093591.2, AC093677.2, AC093904.1, AC095057.2, AC096631.1, AC096920.1, AC097641.2, AC097724.1, AC098614.1, AC098828.2, AC098850.2, AC098934.4, AC099063.1, AC099398.1, AC099508.1, AC099541.1, AC099684.3, AC099811.5, AC100778.3, AC100830.2,
AC100835.1, AC103591.3, AC103724.3, AC103952.1, AC104123.1, AC104187.1, AC104389.5, AC104472.1, AC104564.4, AC104564.5, AC104794.5, AC104836.1, AC104964.4, AC105020.1, AC105137.2, AC105219.2, AC105935.1, AC105935.2, AC106028.2, AC106052.1, AC106739.1, AC106820.3, AC106874.1, AC107241.1, AC107463.1,
AC107982.2, AC107993.1, AC108134.2, AC108449.1, AC108449.2, AC109492.1, AC110058.1, AC110285.5, AC110603.1, AC110769.2, AC112220.2, AC112721.2, AC112907.3, AC113361.1, AC113615.1, AC114271.1, AC114488.3, AC114489.1, AC114730.1, AC114803.1, AC114956.1, AC115618.1, AC116025.2, AC116366.1, AC117383.1,
AC117498.1, AC118553.1, AC121338.2, AC121757.1, AC123912.4, AC124283.1, AC124301.1, AC124798.1, AC125257.2, AC126763.1, AC127024.2, AC127496.2, AC127521.1, AC128687.2, AC128709.1, AC130343.2, AC131212.1, AC131235.3, AC131934.1, AC131971.1, AC132872.1, AC134043.2, AC134349.1, AC134682.1, AC134772.1,
AC135012.1, AC135048.3, AC135050.5, AC135279.4, AC135782.3, AC136475.9, AC137590.1, AC137590.2, AC137630.3, AC139100.1, AC139100.2, AC139493.2, AC142472.1, AC145124.1, AC145207.1, AC145285.3, AC145285.6, AC147067.1, AC148477.2, AC211476.2, AC233992.3, AC243571.2, AC243585.2, AC243960.1, AC244197.2,
AC245014.3, AC245052.1, AC245884.8, AC246787.2, ACAA2, ACACA, ACACB, ACAD8, ACADM, ACADS, ACADSB, ACADVL, ACAP2, ACAP3, ACAT1, ACAT2, ACBD5, ACCS, ACE, ACER2, ACIN1, ACKR2, ACKR5, ACLY, ACO1,
ACO2, ACOT11, ACOT13, ACOT2, ACOT8, ACOX1, ACOX3, ACP1, ACP2, ACP6, ACRBP, ACSBG1, ACSF2, ACSF3, ACSL1, ACSL5, ACSL6, ACSS2, ACTB, ACTG1P25, ACTL11P, ACTL6A, ACTMAP, ACTN1, ACTN2,
ACTN3, ACTN4, ACTR10, ACTR1A, ACTR1B, ACTR2, ACTR3, ACTR5, ACTR6, ACTR8, ACVR1B, ACVR1C, ACVR2B, ACVR2B-AS1, ACY1, ACY3, ACYP2, AD000671.3, ADA2, ADAD1, ADAD2, ADAM10, ADAM15, ADAM28, ADAM9,
ADAMTS10, ADAMTS13, ADAMTS3, ADAMTS6, ADAMTS7P4, ADAMTS9, ADAMTSL4, ADAMTSL5, ADAP1, ADAR, ADARB1, ADARB2, ADAT1, ADAT3, ADCK1, ADCK5, ADCY1, ADCY10, ADCY10P1, ADCY3, ADCY4, ADCY5, ADCY6, ADCY6-DT, ADCY7,
ADD1, ADD3, ADGB, ADGB-DT, ADGRA2, ADGRB2, ADGRE2, ADGRE3, ADGRE5, ADGRG1, ADGRG7, ADGRL1, ADGRL1-AS1, ADH5, ADHFE1, ADI1, ADIPOR2, ADISSP, ADK, ADM, ADNP, ADPGK, ADPRM, ADPRS, ADRM1,
ADSL, ADSS1, ADSS2, AEBP1, AEBP2, AEN, AF107885.2, AF111167.1, AF181450.1, AFAP1, AFDN, AFF1, AFF4, AFF4-DT, AFG1L, AFG3L1P, AFG3L2, AFMID, AGA, AGAP3, AGAP6, AGBL1-AS1, AGBL5, AGBL5-AS1, AGFG2,
AGL, AGO2, AGO4, AGPAT1, AGPAT2, AGPAT3, AGPAT5, AGPS, AGPS-DT, AGRN, AGTRAP, AGXT, AHCY, AHCYL1, AHCYL2, AHI1, AHI1-DT, AHNAK, AHRR, AHSA1, AHSA2P, AIDA, AIF1, AIFM2, AIG1,
AIMP1, AIMP2, AIP, AIPL1, AIRIM, AK2, AK4, AK5, AK6, AK7, AKAP1, AKAP1-DT, AKAP10, AKAP12, AKAP13, AKAP17A, AKAP19, AKAP2, AKAP7, AKAP8, AKAP8L, AKNA, AKNAD1, AKR1A1, AKR1B1,
AKR1C8, AKR1D1, AKR1E2, AKR7A2, AKT1, AKT1S1, AKT2, AKT3, AKTIP, AL008718.2, AL008721.2, AL020996.1, AL020996.3, AL020997.2, AL022310.1, AL023653.1, AL023803.3, AL023881.1, AL024474.2, AL031056.1, AL031123.2, AL031432.3, AL031598.1, AL031665.2, AL031668.1,
AL031773.1, AL035420.3, AL035427.1, AL035458.2, AL049780.2, AL080251.1, AL080276.2, AL109614.1, AL109811.4, AL109923.1, AL109945.1, AL109976.1, AL117379.1, AL118558.3, AL121829.2, AL121944.1, AL121992.2, AL132642.1, AL132801.1, AL132857.1, AL133342.1, AL133343.1, AL133346.1, AL133353.1, AL133355.1,
AL133551.1, AL136131.3, AL136301.1, AL136361.1, AL137002.1, AL137009.1, AL137224.1, AL137802.2, AL138762.1, AL138963.4, AL138966.2, AL138995.1, AL139035.1, AL139099.4, AL139130.1, AL139193.1, AL139246.5, AL139288.1, AL139383.1, AL139384.2, AL139407.1, AL139412.1, AL139424.1, AL157373.2, AL157378.1,
AL157813.1, AL157888.1, AL158152.2, AL158835.2, AL160291.1, AL161638.1, AL161756.1, AL161772.1, AL161785.2, AL161785.3, AL161937.1, AL162311.3, AL162741.1, AL353581.1, AL353708.1, AL353708.3, AL353801.1, AL354707.1, AL354836.1, AL354892.1, AL354919.1, AL354919.2, AL355075.3, AL355297.2, AL355490.2,
AL356019.1, AL356055.1, AL356441.1, AL356859.1, AL357033.3, AL357054.4, AL357078.1, AL357314.1, AL357793.1, AL359091.4, AL359091.5, AL359258.2, AL359636.1, AL359711.2, AL359764.1, AL359792.1, AL359878.1, AL360012.1, AL360091.3, AL360268.1, AL390866.1, AL391069.3, AL391262.1, AL391422.3, AL391704.1,
AL392046.1, AL442128.2, AL449266.1, AL449423.1, AL450306.1, AL450468.2, AL451042.1, AL451085.1, AL512604.3, AL512625.2, AL512791.1, AL513190.1, AL513320.1, AL590714.1, AL590787.1, AL592166.1, AL596094.1, AL603839.1, AL627171.1, AL645608.5, AL645608.8, AL645924.1, AL662844.4, AL663074.1, AL669970.2,
AL671710.1, AL691403.2, AL731577.2, AL732314.6, AL807757.2, ALAD, ALAS1, ALCAM, ALDH16A1, ALDH18A1, ALDH1A2, ALDH1B1, ALDH4A1, ALDH7A1, ALDOA, ALDOC, ALG1, ALG10, ALG10B, ALG11, ALG13, ALG14, ALG1L2, ALG1L9P, ALG3,
ALG5, ALG6, ALG8, ALG9, ALK, ALKAL1, ALKBH2, ALKBH3, ALKBH4, ALKBH6, ALKBH7, ALOX12, ALOX12B, ALOX15, ALOX5, ALOX5AP, ALPL, ALS2, ALX3, ALYREF, AMANZI, AMBRA1, AMD1, AMDHD2, AMFR,
AMN, AMN1-AS1, AMOT, AMOTL1, AMPD2, AMPD3, AMT, AMZ1, AMZ2, AMZ2P1, ANAPC11, ANAPC16, ANAPC2, ANAPC5, ANAPC7, ANG, ANGEL1, ANGEL2, ANGPT4, ANGPTL4, ANGPTL6, ANK2, ANK3, ANKAR, ANKFY1,
ANKH, ANKHD1, ANKHD1-DT, ANKHD1-EIF4EBP3, ANKIB1, ANKK1, ANKMY1, ANKMY2, ANKRA2, ANKRD10, ANKRD11, ANKRD12, ANKRD13A, ANKRD13B, ANKRD13C, ANKRD13C-DT, ANKRD13D, ANKRD16, ANKRD17, ANKRD17-DT, ANKRD18B, ANKRD19P, ANKRD23, ANKRD24, ANKRD26,
ANKRD27, ANKRD28, ANKRD31, ANKRD33B, ANKRD34C-AS1, ANKRD35, ANKRD36, ANKRD36B, ANKRD36BP2, ANKRD36C, ANKRD37, ANKRD40, ANKRD42, ANKRD42-DT, ANKRD44, ANKRD46, ANKRD52, ANKRD55, ANKRD60, ANKS1A, ANKS3, ANKS6, ANKZF1, ANLN, ANO10,
ANO2, ANO6, ANO7, ANP32A, ANP32B, ANP32E, ANPEP, ANXA11, ANXA6, ANXA7, AOAH, AOC3, AOPEP, AOX2P, AP000347.2, AP000692.2, AP000781.1, AP000786.1, AP000892.1, AP000911.1, AP000936.1, AP000944.1, AP001046.1, AP001099.1, AP001107.2,
AP001107.3, AP001160.2, AP001160.3, AP001189.5, AP001269.4, AP001363.2, AP001372.1, AP001412.1, AP001429.1, AP001432.1, AP001437.1, AP001469.3, AP002340.1, AP002433.1, AP002478.2, AP002807.1, AP003086.2, AP003096.1, AP003119.1, AP003306.2, AP003354.2, AP003550.1, AP005131.1, AP005273.1, AP005329.3,
AP005482.3, AP006287.2, AP1AR, AP1B1, AP1G2, AP1M1, AP1S1, AP1S2, AP1S3, AP2A1, AP2A2, AP2B1, AP2M1, AP2S1, AP3B1, AP3B2, AP3D1, AP3M1, AP3M2, AP3S1, AP3S1P1, AP4E1, AP4M1, AP4S1, AP5B1,
AP5M1, AP5Z1, APAF1, APBA2, APBA3, APBB1, APBB1IP, APEH, APEX1, APH1B, APIP, APLF, APLN, APLP1, APLP2, APMAP, APOBEC2, APOBEC3B, APOBEC3F, APOBEC3G, APOE, APOL2, APOL3, APOL4, APOL6,
APOM, APOO, APOOL, APP, APP-DT, APPBP2, APPL1, APPL2, APRT, APTX, AQP11, AQP3, AQP5, AQR, ARAP1, ARAP2, ARB2A, AREL1, ARF1, ARF3, ARF4, ARF5, ARF6, ARFGAP1, ARFGAP2,
ARFGAP3, ARFGEF1, ARFGEF1-DT, ARFGEF2, ARFIP1, ARFIP2, ARFRP1, ARGLU1, ARHGAP1, ARHGAP11A, ARHGAP11B-DT, ARHGAP12, ARHGAP15, ARHGAP17, ARHGAP18, ARHGAP20, ARHGAP21, ARHGAP22, ARHGAP23, ARHGAP25, ARHGAP26, ARHGAP27, ARHGAP27P1-BPTFP1-KPNA2P3, ARHGAP30, ARHGAP31,
ARHGAP31-AS1, ARHGAP4, ARHGAP40, ARHGAP44, ARHGAP45, ARHGAP9, ARHGDIA, ARHGDIB, ARHGEF1, ARHGEF10, ARHGEF12, ARHGEF16, ARHGEF17, ARHGEF17-AS1, ARHGEF18, ARHGEF19, ARHGEF2, ARHGEF2-AS1, ARHGEF2-AS2, ARHGEF26, ARHGEF26-AS1, ARHGEF3, ARHGEF33, ARHGEF37, ARHGEF4,
ARHGEF40, ARHGEF6, ARHGEF7, ARHGEF9, ARID1A, ARID1B, ARID2, ARID3A, ARID3B, ARID4A, ARID4B, ARID5A, ARIH1, ARIH2, ARL1, ARL10, ARL13B, ARL14EP, ARL15, ARL16, ARL2, ARL2BP, ARL3, ARL4A, ARL4C,
ARL4D, ARL5A, ARL5C, ARL6, ARL6IP4, ARLN, ARMC10, ARMC2, ARMC3, ARMC5, ARMC6, ARMC7, ARMC8, ARMC9, ARMCX5, ARMCX5-GPRASP2, ARMCX6, ARNT, ARNT2, ARPC1A, ARPC1B, ARPC2, ARPC3, ARPC5, ARPC5L,
ARPP21, ARRB1, ARRB2, ARRDC1, ARRDC1-AS1, ARRDC2, ARRDC3, ARRDC4, ARSA, ARSK, ARV1, ARVCF, ASAH1, ASAP1, ASAP2, ASAP3, ASB1, ASB16-AS1, ASB2, ASB6, ASCC1, ASCC2, ASCL2, ASF1B, ASGR1,
ASGR2, ASH1L, ASH2L, ASIC3, ASIC4, ASL, ASNS, ASPDH, ASPH, ASPHD2, ASPSCR1, ASS1, ASXL1, ASXL2, ATAD1, ATAD2, ATAD2B, ATAD3A, ATAD3B, ATAD5, ATAT1, ATE1, ATF3, ATF4, ATF5,
ATF6, ATF6-DT, ATF6B, ATF7, ATF7-NPFF, ATF7IP, ATF7IP2, ATG10, ATG101, ATG12, ATG14, ATG16L1, ATG16L2, ATG4B, ATG4C, ATG4D, ATG5, ATG7, ATG9B, ATIC, ATL1, ATL2, ATL3, ATN1, ATOSA,
ATOSB, ATP11A, ATP11C, ATP13A3, ATP13A4, ATP1A1, ATP1A3, ATP1A4, ATP1B1, ATP1B2, ATP1B3, ATP23, ATP2A1, ATP2A1-AS1, ATP2B1, ATP2B2, ATP2B4, ATP2C1, ATP4A, ATP5F1A, ATP5F1C, ATP5F1D, ATP5F1E, ATP5MC1, ATP5MC2,
ATP5MC3, ATP5MF, ATP5MF-PTCD1, ATP5MJ, ATP5PB, ATP5PD, ATP5PO, ATP6AP1, ATP6AP2, ATP6V0A1, ATP6V0A2, ATP6V0C, ATP6V0CP3, ATP6V0D1, ATP6V0D1-DT, ATP6V0E2, ATP6V0E2-AS1, ATP6V1C1, ATP6V1E1, ATP6V1E2, ATP6V1F, ATP6V1G1, ATP6V1G2, ATP6V1G2-DDX39B, ATP7A,
ATP7B, ATP8A1, ATP8B1-AS1, ATP8B2, ATP8B3, ATP8B4, ATP8B4-AS1, ATP9B, ATPAF2, ATRAID, ATRX, ATXN10, ATXN1L, ATXN2, ATXN2-AS, ATXN2L, ATXN3, ATXN7, ATXN7L1, ATXN7L2, ATXN7L3, ATXN7L3B, AUP1, AURKAIP1, AURKB,
AVL9, AVPI1, AXDND1, AXIN1, AXIN2, AXL, AZI2, AZIN1, AZU1, B2M, B3GALNT2, B3GAT3, B3GNT3, B3GNT7, B4GALNT1, B4GALT1-AS1, B4GALT2, B4GALT3, B4GALT5, B4GALT7, B4GAT1, B4GAT1-DT, B9D1, B9D2, BAALC,
BABAM2, BACE1, BACH2, BAD, BAG1, BAG3, BAG4, BAG6, BAHD1, BAIAP2, BAIAP2-DT, BAIAP2L1, BAIAP3, BAMBI, BANF1, BANP, BAP1, BARD1, BARHL1, BATF, BATF3, BAZ1A, BAZ1B, BBIP1, BBLN,
BBOF1, BBS1, BBS10, BBS4, BBS5, BBS9, BCAM, BCAR1, BCAS3, BCAT1, BCAT2, BCCIP, BCDIN3D-AS1, BCKDHA, BCKDHB, BCKDK, BCL10, BCL11A, BCL2, BCL2L1, BCL2L11, BCL2L12, BCL2L13, BCL2L2, BCL2L2-PABPN1,
BCL3, BCL6B, BCL7B, BCL7C, BCL9, BCL9L, BCLAF1, BCOR, BCR, BCRP8, BCS1L, BDH1, BDNF-AS, BDP1, BECN1, BEGAIN, BEND3, BEND3P2, BEST1, BEST3, BET1, BET1L, BEX4, BFSP1, BGLAP,
BHLHA15, BICD2, BICDL1, BICRA, BICRA-AS2, BICRAL, BID, BIN1, BIN2, BIN3, BIRC3, BIRC5, BIRC6, BIVM, BKGD, BLACE, BLK, BLM, BLMH, BLOC1S1, BLOC1S2, BLOC1S3, BLOC1S4, BLTP1, BLTP2,
BLVRB, BMF, BMI1, BMP1, BMP6, BMP8A, BMP8B, BMPR1A, BMPR2, BMS1, BNIP1, BNIP2, BNIP3, BNIP3L, BOD1, BOD1L1, BOLA1, BOLA3, BOLA3-DT, BOP1, BORA, BORCS8, BPI, BPIFA2, BPIFB1,
BPIFB6, BPNT2, BRAF, BRAT1, BRCA1, BRCA2, BRCC3, BRD1, BRD10, BRD2, BRD3, BRD3OS, BRD8, BRD9, BRF1, BRI3, BRI3BP, BRK1, BRME1, BRMS1, BROX, BRPF1, BRPF3, BRSK1, BRWD1,
BSCL2, BSDC1, BSG, BSN, BSN-DT, BTAF1, BTBD1, BTBD19, BTBD6, BTBD7, BTBD8, BTBD9, BTC, BTD, BTF3L4, BTG1, BTG2, BTG2-DT, BTG3, BTK, BTN2A2, BTN2A3P, BTNL9, BTRC, BUB1,
BUB1B, BUD23, BUD31, BX005019.1, BX284668.6, BYSL, BZW2, C10orf105, C10orf143, C10orf88B, C10orf95-AS1, C11orf21, C11orf24, C11orf65, C11orf68, C11orf71, C11orf96, C11orf97, C12orf42, C12orf43, C12orf56, C12orf57, C12orf75, C12orf76, C14orf93,
C15orf40, C16orf46, C16orf54, C16orf90, C16orf95, C17orf107, C17orf58, C17orf67, C17orf75, C18orf32, C19orf12, C19orf25, C19orf38, C19orf44, C19orf47, C19orf48P, C19orf53, C1D, C1GALT1, C1GALT1C1, C1orf159, C1orf167, C1orf174, C1orf198, C1orf21,
C1orf21-DT, C1orf50, C1orf53, C1orf74, C1QBP, C1QL3, C1QTNF1, C1QTNF1-AS1, C1QTNF12, C1QTNF6, C1R, C1RL, C20orf204, C20orf96, C21orf58, C21orf91, C22orf23, C22orf46P, C2CD2, C2CD2L, C2CD3, C2CD5, C2orf15, C2orf42, C2orf76,
C2orf92, C3orf38, C3orf62, C3orf86P, C4orf33, C4orf36, C4orf46, C5orf34, C5orf63, C6orf132, C6orf52, C6orf62, C7orf25, C7orf57, C8G, C8orf33, C8orf34, C8orf48, C8orf58, C8orf74, C8orf76, C8orf82, C8orf88, C9, C9orf40,
C9orf43, C9orf72, C9orf78, C9orf85, CA11, CA12, CA13, CA2, CA5BP1, CA9, CAAP1, CABIN1, CABLES1, CABLES2, CABP4, CACFD1, CACHD1, CACNA1F, CACNA1G, CACNA1H, CACNA2D3, CACNA2D4, CACNB1, CACTIN, CACUL1,
CAD, CALB2, CALCOCO1, CALCOCO2, CALM1, CALM2, CALM3, CALML4, CALN1, CALR, CALR3, CAMK1D, CAMK2A, CAMK2G, CAMK2N2, CAMKK1, CAMKK2, CAMKMT, CAMKV, CAMLG, CAMP, CAMSAP1, CAMTA1, CAMTA2, CAND1,
CAND2, CANT1, CANX, CAP1, CAP1P2, CAPG, CAPN1, CAPN10, CAPN12, CAPN14, CAPN15, CAPNS1, CAPRIN1, CAPS2, CAPZA1, CAPZA2, CARD14, CARD8, CARD8-AS1, CARF, CARM1, CARMIL1, CARMIL3, CARNMT1, CARS1,
CARS2, CASC2, CASC3, CASD1, CASKIN2, CASP2, CASP6, CASP7, CASP8, CASP8AP2, CASP9, CASS4, CAST, CASTOR1, CATSPER1, CATSPER2, CATSPER2P1, CATSPERD, CATSPERE, CATSPERG, CAVIN2, CBFA2T2, CBFA2T3, CBFB, CBL,
CBLB, CBLN3, CBR3-AS1, CBR4, CBX1, CBX3, CBX5, CBY1, CC2D1A, CC2D1B, CC2D2B, CCAR1, CCAR2, CCDC102A, CCDC102B, CCDC106, CCDC107, CCDC117, CCDC12, CCDC120, CCDC121, CCDC122, CCDC124, CCDC125, CCDC126,
CCDC127, CCDC13, CCDC134, CCDC136, CCDC137, CCDC140, CCDC142, CCDC15, CCDC150, CCDC154, CCDC157, CCDC159, CCDC162P, CCDC163, CCDC167, CCDC169, CCDC169-SOHLH2, CCDC17, CCDC171, CCDC174, CCDC175, CCDC177, CCDC183, CCDC183-AS1, CCDC184,
CCDC187, CCDC192, CCDC194, CCDC24, CCDC28A, CCDC28A-AS1, CCDC28B, CCDC3, CCDC30, CCDC33, CCDC34, CCDC39-AS1, CCDC40, CCDC42, CCDC43, CCDC47, CCDC51, CCDC57, CCDC6, CCDC61, CCDC66, CCDC7, CCDC77, CCDC8, CCDC82,
CCDC83, CCDC85A, CCDC85C, CCDC86, CCDC88A, CCDC88B, CCDC88C, CCDC88C-DT, CCDC9, CCDC90B, CCDC92, CCDC92B, CCDC93, CCDC97, CCER2, CCHCR1, CCK, CCL16, CCL22, CCL24, CCL25, CCL3L3, CCM2, CCN1, CCN4,
CCN5, CCNA2, CCNB1IP1, CCND1, CCND3, CCNDBP1, CCNE1, CCNE2, CCNG2, CCNH, CCNJL, CCNL2, CCNT2, CCNYL1, CCR1, CCR10, CCR4, CCR5AS, CCR7, CCRL2, CCS, CCSAP, CCSER2, CCT2, CCT3,
CCT4, CCT6A, CCT6B, CCT8, CCZ1B, CD151, CD163L1, CD164, CD164L2, CD200, CD200R1, CD200R1L, CD22, CD226, CD248, CD27-AS1, CD300E, CD300LF, CD300LG, CD320, CD33, CD34, CD3D, CD4, CD40,
CD44, CD46, CD47, CD5, CD55, CD58, CD63, CD63-AS1, CD70, CD72, CD82, CD86, CD99, CD99P1, CDADC1, CDAN1, CDC123, CDC14A, CDC14B, CDC16, CDC25A, CDC25B, CDC25C, CDC26, CDC27,
CDC34, CDC37, CDC37L1-DT, CDC40, CDC42, CDC42BPA, CDC42BPB, CDC42BPG, CDC42EP3, CDC42EP4, CDC42SE2, CDC45, CDC73, CDCA2, CDCA4, CDCA7, CDCA7L, CDCA8, CDH13-AS2, CDH22, CDH24, CDH26, CDHR2, CDHR3, CDIN1,
CDIP1, CDK1, CDK10, CDK11A, CDK11B, CDK13, CDK16, CDK18, CDK19, CDK2, CDK20, CDK2AP1, CDK2AP2, CDK3, CDK5, CDK5R1, CDK5RAP1, CDK5RAP2, CDK5RAP3, CDK8, CDK9, CDKL1, CDKL3, CDKN1B, CDKN2A,
CDKN2AIP, CDKN2B-AS1, CDKN3, CDNF, CDON, CDR2, CDSN, CDV3, CDYL, CEACAM1, CEACAM21, CEBPB-AS1, CEBPZ, CEBPZOS, CELF1, CELF2, CELF6, CELSR1, CELSR2, CELSR3, CEMIP2, CEMP1, CENPA, CENPB, CENPBD1P,
CENPC, CENPH, CENPL, CENPM, CENPN, CENPP, CENPQ, CENPS, CENPS-CORT, CENPT, CENPU, CENPW, CENPX, CEP104, CEP112, CEP120, CEP126, CEP131, CEP135, CEP152, CEP164, CEP170, CEP192, CEP20, CEP250,
CEP290, CEP295, CEP295NL, CEP350, CEP43, CEP57, CEP57L1, CEP68, CEP70, CEP72, CEP76, CEP78, CEP83, CEP83-DT, CEP85L, CEP89, CEP95, CEP97, CEPT1, CERCAM, CERKL, CERS4, CERS5, CERS6, CERT1,
CFAP100, CFAP100-DT, CFAP119, CFAP126, CFAP141, CFAP144, CFAP20, CFAP20DC, CFAP210, CFAP221, CFAP251, CFAP276, CFAP298, CFAP298-TCP10L, CFAP299, CFAP36, CFAP410, CFAP418, CFAP43, CFAP44, CFAP45, CFAP46, CFAP52, CFAP53, CFAP54,
CFAP57, CFAP61, CFAP68, CFAP69, CFAP73, CFAP74, CFAP96, CFAP99, CFB, CFDP1, CFL1, CFL1P1, CFLAR, CFLAR-AS1, CGAS, CGB7, CGGBP1, CGREF1, CGRRF1, CHAC1, CHAF1A, CHAF1B, CHCHD10, CHCHD2, CHCHD2P5,
CHCHD3, CHCHD4, CHCHD6, CHCT1, CHD1, CHD2, CHD4, CHD6, CHD7, CHD8, CHD9, CHDH, CHEK1, CHEK2, CHERP, CHFR, CHGA, CHIC1, CHIC2, CHID1, CHKA, CHKB, CHKB-CPT1B, CHKB-DT, CHLSN,
CHM, CHMP1A, CHMP1B, CHMP2A, CHMP2B, CHMP3, CHMP3-AS1, CHMP4A, CHMP4B, CHMP5, CHMP6, CHMP7, CHN2, CHPF, CHRAC1, CHRD, CHRM3, CHRM3-AS2, CHRNA3, CHRNA4, CHRNA7, CHRNB1, CHROMR, CHST10, CHST11,
CHST12, CHST14, CHST2, CHST6, CHST8, CHSY1, CHTF8, CHTOP, CHURC1-FNTB, CIAO1, CIAPIN1, CIART, CIB1, CIC, CIDEB, CIDECP1, CILP, CILP2, CIMAP1C, CIMAP3, CIMIP2C, CIMIP6, CIP2A, CIPC, CIRBP,
CIRSR, CISD1, CISD2, CISH, CITED1, CITED4, CIZ1, CKAP2, CKAP5, CKB, CKLF, CKLF-CMTM1, CKMT2, CKS1B, CLASP1, CLASP2, CLASRP, CLBA1, CLCC1, CLCN2, CLCN3, CLCN6, CLCN7, CLCNKA, CLDN14-AS1,
CLDN16, CLDND1, CLEC12A, CLEC16A, CLEC18B, CLEC20A, CLEC2A, CLEC2B, CLEC4A, CLEC4F, CLHC1, CLIC1, CLIC4, CLINT1, CLIP1, CLIP2, CLIP4, CLK1, CLK3, CLMP, CLN3, CLN6, CLN8, CLN8-AS1, CLNK,
CLP1, CLPB, CLPP, CLPSL2, CLPTM1, CLPTM1L, CLPX, CLSPN, CLSTN3, CLTB, CLU, CLUH, CLVS1, CMC1, CMC2, CMC4, CMIP, CMPK1, CMPK2, CMTM3, CMTM4, CMTM5, CMTM6, CMTM8, CNBP,
CNDP2, CNEP1R1, CNGA1, CNGB1, CNIH1, CNIH2, CNIH3, CNIH4, CNKSR2, CNN1, CNN2, CNN3, CNNM2, CNNM3, CNNM4, CNOT10, CNOT11, CNOT2, CNOT3, CNOT6, CNOT6L, CNOT7, CNP, CNPY1, CNPY2,
CNPY4, CNR2, CNTFR-AS1, CNTN2, CNTNAP1, CNTNAP5-DT, CNTRL, COA1, COA4, COA6, COA6-AS1, COA7, COBLL1, COCH, COG1, COG2, COG3, COG4, COG7, COG8, COIL, COL16A1, COL18A1, COL1A1, COL27A1,
COL2A1, COL6A1, COL7A1, COL9A2, COL9A3, COLGALT1, COLGALT2, COLQ, COMMD1, COMMD2, COMMD6, COMMD9, COMP, COMTD1, COP1, COPB1, COPB2, COPE, COPG1, COPG2, COPRS, COPS2, COPS3, COPS4, COPS5,
COPS6, COPS7A, COPS7B, COPS8, COPS8-DT, COPZ1, COQ10A, COQ10B, COQ2, COQ4, COQ5, COQ6, COQ8A, COQ8B, COQ9, CORO1B, CORO1C, CORO2A, CORO6, CORO7, CORO7-PAM16, COSMOC, COX10, COX10-DT, COX15,
COX17, COX19, COX4I1, COX4I1P2, COX5A, COX6C, COX6CP15, COX6CP18, COX7C, COX8A, CPA1, CPA3, CPAMD8, CPAP, CPB2, CPB2-AS1, CPD, CPEB4, CPLANE2, CPLX1, CPLX3, CPM, CPNE1, CPNE2, CPNE3,
CPNE4, CPNE6, CPNE7, CPPED1, CPQ, CPSF1, CPSF2, CPSF3, CPSF6, CPT1A, CRABP2, CRACD, CRACDL, CRACR2A, CRADD, CRAMP1, CRAT, CRAT37, CRBN, CREB1, CREB3L4, CREB5, CREBBP, CREBRF, CREBZF,
CRELD1, CRELD2, CREM, CRIP2, CRIPT, CRK, CRKL, CRLF3, CRNKL1, CROCC, CROCCP2, CROCCP3, CROT, CRPPA-AS1, CRTAC1, CRTAP, CRTC1, CRTC2, CRTC3, CRY1, CRY2, CRYBA2, CRYBG1, CRYGS, CRYL1,
CRYZL1, CS, CSDC2, CSDE1, CSE1L-DT, CSF1, CSF1R, CSF2RA, CSF2RB, CSF3R, CSK, CSMD1, CSNK1A1, CSNK1D, CSNK1E, CSNK1G2, CSNK1G3, CSNK2A1, CSNK2B, CSPG5, CSPP1, CSRNP2, CSRP1, CSRP1-AS1, CSRP2,
CST3, CST7, CSTB, CSTF2T, CSTF3, CSTF3-DT, CT75, CTB-30L5.1, CTBP1, CTBP1-DT, CTBP2, CTBS, CTC1, CTCF, CTDNEP1, CTDP1, CTDSP2, CTH, CTHRC1, CTIF, CTNNA1, CTNNA1-AS1, CTNNA2, CTNNAL1, CTNNB1,
CTNNBIP1, CTNS, CTPS1, CTPS2, CTRL, CTSB, CTSC, CTSD, CTSF, CTSG, CTSH, CTSZ, CTTN, CTTNBP2, CTU2, CTXN3, CUEDC1, CUEDC2, CUL2, CUL3, CUL4A, CUL4B, CUL5, CUL7, CUL9,
CUPIN1P, CUTA, CUTC, CUX1, CUX2, CWC15, CWC25, CWC27, CWF19L1, CXCL16, CXCL2, CXCR3, CXCR5, CXXC1, CYB561, CYB561D1, CYB5A, CYB5D1, CYB5D2, CYB5R4, CYB5R5, CYBA, CYBC1, CYC1, CYFIP2,
CYLD, CYMP, CYP1A1, CYP1B1-AS1, CYP2D6, CYP2E1, CYP2R1, CYP2U1, CYP46A1, CYP4F36P, CYP4V2, CYP51A1, CYP51A1-AS1, CYREN, CYRIB, CYSRT1, CYTH1, CYTH2, CYTH4, CYTIP, CZIB, CZIB-DT, D2HGDH, DAB1, DAB2,
DAB2IP, DAD1, DAGLB, DALRD3, DANCR, DAP, DAP-DT, DAP3, DAPK1, DAPK2, DARS1, DARS1-AS1, DAXX, DAZAP1, DAZAP2, DBI, DBIL5P, DBN1, DBNDD1, DBNDD2, DBNL, DBP, DBT, DCAF11, DCAF12,
DCAF13, DCAF15, DCAF16, DCAF17, DCAF4, DCAF4L1, DCAF5, DCAF6, DCAF7, DCAF8, DCAKD, DCBLD2, DCDC1, DCDC2, DCLK3, DCLRE1C, DCP1B, DCP2, DCST1, DCT, DCTD, DCTN1, DCTN2, DCTN4, DCTN5,
DCTN6, DCTN6-DT, DCTPP1, DCUN1D2, DCUN1D3, DCUN1D4, DCXR, DCXR-DT, DDAH1, DDAH2, DDB1, DDB2, DDHD1, DDHD1-DT, DDI2, DDIAS, DDIT3, DDIT4, DDN, DDOST, DDR1, DDX1, DDX10, DDX11, DDX11-AS1,
DDX18, DDX19A, DDX19A-DT, DDX19B, DDX23, DDX24, DDX27, DDX39A, DDX39B, DDX39B-AS1, DDX3X, DDX41, DDX42, DDX46, DDX47, DDX49, DDX5, DDX50, DDX51, DDX52, DDX54, DDX55, DDX56, DDX59, DDX59-AS1,
DEAF1, DECR1, DECR2, DEDD, DEDD2, DEF8, DEFA1B, DEFB116, DEK, DELE1, DENND10, DENND11, DENND1A, DENND1B, DENND1C, DENND2A, DENND2B, DENND3, DENND3-AS1, DENND4A, DENND4B, DENND4C, DENND5A, DENND6A, DENND6A-DT,
DENND6B, DENR, DEPDC1B, DEPDC4, DEPDC5, DEPDC7, DEPP1, DERL2, DERL3, DESI1, DESI2, DEXI, DFFA, DFFB, DGAT1, DGAT2, DGAT2-DT, DGCR2, DGCR6L, DGCR8, DGKA, DGKE, DGKG, DGKQ, DGKZ,
DGLUCY, DGUOK, DHDDS, DHFR2, DHH-AS1, DHODH, DHPS, DHRS1, DHRS11, DHRS12, DHRS13, DHRS4-AS1, DHRS7, DHTKD1, DHX15, DHX29, DHX33, DHX34, DHX35, DHX36, DHX37, DHX38, DHX40, DHX57, DHX8,
DHX9, DIABLO, DIAPH1, DIAPH3, DIAPH3-AS1, DICER1, DICER1-AS1, DIDO1, DIP2A, DIP2A-IT1, DIPK1A, DIPK1B, DIPK2A, DIRAS1, DIS3, DIS3L2, DISC1, DISP3, DIXDC1, DKFZP434A062, DKK3, DKKL1, DLAT, DLC1, DLEU2,
DLG1, DLG2, DLG3, DLG4, DLG5, DLGAP1, DLGAP4, DLGAP4-AS1, DLK1, DLST, DLX2, DLX2-DT, DLX4, DMAC2, DMAC2L, DMAP1, DMC1, DMGDH, DMKN, DMTF1-AS1, DMTN, DMWD, DMXL1, DMXL2, DNA2,
DNAAF1, DNAAF10, DNAAF19, DNAAF3, DNAAF4, DNAAF4-CCPG1, DNAAF5, DNAAF8, DNAAF9, DNAH11, DNAH14, DNAH2, DNAH8, DNAI1, DNAI2, DNAI4, DNAI7, DNAJA2, DNAJA2-DT, DNAJA3, DNAJB1, DNAJB11, DNAJB12, DNAJB14, DNAJB4,
DNAJB5, DNAJB5-DT, DNAJB6, DNAJB9, DNAJC11, DNAJC13, DNAJC14, DNAJC16, DNAJC17, DNAJC18, DNAJC19, DNAJC21, DNAJC24, DNAJC27, DNAJC27-AS1, DNAJC28, DNAJC3, DNAJC3-DT, DNAJC30, DNAJC7, DNAJC8, DNAL1, DNASE1, DNASE1L1, DNASE1L2,
DNASE2, DND1, DNER, DNLZ, DNM1L, DNM2, DNM3, DNMBP, DNMT1, DNMT3A, DNMT3B, DNPEP, DNPEP-AS1, DNPH1, DNTTIP1, DNTTIP2, DOC2A, DOCK11, DOCK2, DOCK4, DOCK5, DOCK6, DOCK7-DT, DOCK8, DOCK9,
DOHH, DOK1, DOK4, DOLPP1, DONSON, DOP1A, DOP1B, DORIP1, DPAGT1, DPCD, DPEP2, DPF1, DPH1, DPH2, DPH3, DPH5, DPH5-DT, DPH6, DPH6-DT, DPH7, DPM2, DPM3, DPP3, DPP4, DPP7,
DPP8, DPP9, DPY19L1, DPY19L2, DPY19L2P2, DPY19L2P3, DPY19L2P5, DPY19L3, DPY19L3-DT, DPY19L4, DPY30, DPYSL2, DPYSL5, DRAM1, DRAM2, DRAP1, DRC3, DRC5, DRC7, DRC8, DRC9, DRD3, DRG2, DRICH1, DSCC1,
DSCR9, DSE, DSG1, DSN1, DSP, DSP-AS1, DST, DSTN, DSTNP2, DSTYK, DTD1, DTL, DTNB, DTWD2, DTX2, DTX4, DTYMK, DUOX1, DUS1L, DUS3L, DUSP10, DUSP11, DUSP14, DUSP16, DUSP18,
DUSP19, DUSP2, DUSP22, DUSP26, DUSP28, DUSP3, DUSP5, DUSP6, DUSP7, DUSP8, DUT, DUT-AS1, DVL1, DVL2, DVL3, DXO, DYDC1, DYDC2, DYM, DYM-AS1, DYNC1H1, DYNC1I2, DYNC1LI2, DYNC2H1, DYNC2I1,
DYNC2I2, DYNC2LI1, DYNLL1, DYNLL2, DYNLL2-DT, DYNLRB1, DYNLRB2, DYNLT1, DYNLT2B, DYNLT3, DYNLT4, DYRK1A, DYRK1B, DYRK2, DYRK4, DZANK1, DZIP1, DZIP3, E2F2, E2F3, E2F4, E2F5, E2F6, E2F7, EAPP,
EBF1, EBF3, EBI3, EBNA1BP2, EBP, EBPL, ECD, ECE1, ECE2, ECH1, ECHDC1, ECHDC2, ECHDC3, ECHS1, ECI1, ECI2, ECI2-DT, ECM1, ECPAS, ECT2, EDC4, EDDM13, EDDM3A, EDEM1, EDEM2,
EDEM3, EDIL3, EDRF1, EEA1, EEF1A1, EEF1A1P23, EEF1AKMT3, EEF1D, EEF1E1, EEF1G, EEF2, EEF2K, EEFSEC, EEIG2, EEPD1, EFCAB12, EFCAB14, EFCAB6, EFCAB6-DT, EFCAB7, EFCC1, EFEMP2, EFHB, EFHC1, EFHD1,
EFHD2, EFL1, EFNA1, EFNA2, EFNA3, EFTUD2, EGFL6, EGLN1, EGR1, EGR4, EHBP1, EHBP1-AS1, EHBP1L1, EHD1, EHD2, EHD3, EHMT1, EHMT2, EI24, EID2B, EID3, EIF1, EIF1AD, EIF2A, EIF2AK1,
EIF2AK2, EIF2AK3, EIF2AK3-DT, EIF2B1, EIF2B3, EIF2B4, EIF2B5, EIF2S3, EIF3B, EIF3D, EIF3E, EIF3EP2, EIF3H, EIF3I, EIF3J, EIF3J-DT, EIF4A1, EIF4A2, EIF4A3, EIF4B, EIF4E, EIF4E2, EIF4EBP2, EIF4ENIF1, EIF4G1,
EIF4G2, EIF4G3, EIF4H, EIF5, EIF5A, EIF5A2, EIF6, EIPR1, ELAC1, ELAC2, ELAPOR1, ELAVL1, ELF1, ELF2, ELF4, ELFN1-AS1, ELFN2, ELK1, ELK4, ELL, ELL2, ELL2P2, ELL3, ELMO1, ELMO2,
ELMOD3, ELN-AS1, ELOC, ELOF1, ELOVL1, ELOVL3, ELOVL5, ELOVL6, ELOVL7, ELP2, ELP3, ELP4, ELP5, ELP6, EMC1, EMC1-AS1, EMC10, EMC3, EMC4, EMC8, EMD, EME1, EME2, EMID1, EMILIN2,
EMILIN3, EML1, EML2, EML2-AS1, EML3, EML6, EMP3, ENDOD1, ENDOG, ENDOU, ENGASE, ENKD1, ENKUR, ENO1, ENO1P1, ENO3, ENOPH1, ENOSF1, ENOX2, ENPP3, ENSG00000004866, ENSG00000064489, ENSG00000100101, ENSG00000105889, ENSG00000111850,
ENSG00000115239, ENSG00000116957, ENSG00000120709, ENSG00000124224, ENSG00000125385, ENSG00000125514, ENSG00000125695, ENSG00000130703, ENSG00000137843, ENSG00000140650, ENSG00000141858, ENSG00000142539, ENSG00000144455, ENSG00000145075, ENSG00000145391, ENSG00000148362, ENSG00000150526, ENSG00000152926, ENSG00000154874, ENSG00000156273, ENSG00000158169, ENSG00000159216, ENSG00000159239, ENSG00000163156, ENSG00000163602
